# positive regulation of exocytosis

Organism: Homo sapiens
Source: Harmonizome dataset GO Biological Process Annotations 2023
Set type: biological process
Association: gene-biological process associations from curated gene annotations
Measurement: association by literature curation

Any process that activates or increases the frequency, rate or extent of exocytosis. (Gene Ontology, GO_0045921)

Genes (38):
VPS4B, SDC1, SNCA, RAB5A, CHMP2A, S100A10, STXBP5, HGS, ANXA2, RAB3D, SMPD3, SYTL4, FGG, RAB15, STAM, RAB9A, SNF8, EXPH5, CADPS2, FGA, RAB2B, RAB27B, RAB3A, RAB7A, TSG101,
ATP13A2, IFNG, FGB, UNC13D, VPS4A, CFTR, CLASP1, CADPS, SDCBP, RAB27A, PDCD6IP, SDC4, CLASP2

Link: http://amigo.geneontology.org/amigo/term/GO_0045921
